Organism: Saccharomyces cerevisiae S288C
Source: Saccharomyces Genome Database phenotype annotations

Genes whose perturbation gives this phenotype (16):
- AKL1 (serine/threonine protein kinase AKL1): null, classical genetics, slightly larger zone of growth inhibition (halo) around alpha-factor disks PMID:9636180
- YGL024W: null, classical genetics, increase in the diameter of growth inhibition in halo assays PMID:16467474
- CRZ1 (DNA-binding transcription factor CRZ1): null, classical genetics, alpha-factor PMID:9407035
- BAR1 (aspartyl protease BAR1): null, classical genetics, increase in the diameter of growth inhibition in halo assays PMID:16467474
- SST2 (GTPase-activating protein SST2): null, classical genetics, increase in the diameter of growth inhibition in halo assays PMID:16467474
- CDC37 (Hsp90 co-chaperone CDC37): reduction of function, classical genetics PMID:40902971
- ASC1 (40S ribosomal protein RACK1 ASC1): null, classical genetics, increase in the diameter of growth inhibition in halo assays PMID:16467474
- OKP1 (Okp1p): null, classical genetics, slightly larger zone of growth inhibition (halo) around alpha-factor disks PMID:9636180
- MID2 (Mid2p): null, classical genetics, α-factor (1μM), increased α-factor-induced cell death; suppressed by overexpression of WSC1, other members of the ce PMID:10348843
- PIK1 (1-phosphatidylinositol 4-kinase): overexpression, classical genetics PMID:8248783
- FUS3 (mitogen-activated serine/threonine-protein kinase FUS3): overexpression, classical genetics PMID:2406028
- YCX1 (Ycx1p): null, classical genetics, α-factor, Larger growth inhibition zone induced by pheromone α-factor PMID:36965615
- UBP2 (ubiquitin-specific protease UBP2): null, classical genetics, larger zone of alpha-factor induced growth inhibition by halo assay PMID:19165343
- UBC4 (E2 ubiquitin-conjugating protein UBC4): null, classical genetics, increase in the diameter of growth inhibition in halo assays PMID:16467474
- STE12 (homeodomain family transcription factor STE12): unspecified, classical genetics, increase in the diameter of growth inhibition in halo assays in response to α-factor PMID:38560781
- DSE1 (Dse1p): null, classical genetics, strain background is bar1 null in order to prevent recovery from alpha factor arrest; cell cycle is  PMID:19820940

Further genes annotated to more specific terms (2):
- BCK2 (Bck2p)
- STE3 (Ste3p)

Phenotype: pheromone sensitivity: increased
Sensitivity to mating pheromones produced by cells of the opposite mating type.
Child terms with annotated genes: pheromone sensitivity: increased (WHWLQLKPGQPMY) (1); pheromone sensitivity: increased (A-factor) (1)
